Disease: Symptomatic form of Coffin-Lowry syndrome in female carriers
Species: Homo sapiens
Database: Orphanet rare diseases and associated genes
Description: A rare X-linked syndromic intellectual disability which in symptomatic, female carriers is characterized by a highly variable phenotype including facial dysmorphisms (prominent forehead, hypertelorism, down-slanting palpebral fissures, epicanthic folds, thick lips with everted lower vermilion, thick nasal alae, and septum), short hands with tapering fingers, short stature and skeletal findings (progressive kyphoscoliosis). Intellectual disability is mild to moderate, but intellect can also be normal. A high rate of psychiatric disorders has also been reported.
Identifier: ORPHA:276630
Parent terms: is a Syndromic obesity; is a Multiple congenital anomalies/dysmorphic syndrome-intellectual disability; is a Genetic multiple congenital anomalies/dysmorphic syndrome-intellectual disability

Associated genes (1):
- RPS6KA3 (ribosomal protein S6 kinase A3): disease-causing germline mutation(s), PMID:20301520
